GALNT4 (Homo sapiens): relations recorded in curated interaction databases

GALNT4 interacts with ADPGK (IntAct/BioGRID) [PMID 28514442, 33961781]; APOF (IntAct/BioGRID) [PMID 26186194, 28514442, 33961781]; CLEC12B (BioGRID) [PMID 33961781]; ELAVL1 (BioGRID) [PMID 19322201]; GAA (IntAct/BioGRID) [PMID 28514442, 33961781]; GALNT7 (IntAct/BioGRID) [PMID 28514442, 33961781]; HPN (BioGRID) [PMID 33961781]; HTT (IntAct) [PMID 32814053]; LAMP3 (IntAct/BioGRID) [PMID 28514442, 33961781]; MPPE1 (IntAct/BioGRID) [PMID 28514442, 33961781]; MUC1 (BioGRID) [PMID 12754287]; PIANP (IntAct/BioGRID) [PMID 28514442, 33961781]; POC1B (IntAct/BioGRID) [PMID 28514442, 33961781]; SELPLG (HPRD) [PMID 9804815]; TGOLN2 (BioGRID) [PMID 35696571]; TRIM67 (BioGRID) [PMID 36215168].